Organism: Drosophila melanogaster
Source: Gene Ontology annotations
Aspect: molecular function
Evidence codes: IBA biological aspect of ancestor; IDA direct assay; TAS traceable author statement

Genes annotated directly (4):
- Asx (Additional sex combs): enables, IDA PMID:20436459
- bur (burgundy): enables, IDA (has input Usp7) PMID:15749019
- CG6420 (uncharacterized protein): enables, TAS (has input Usp12-46) PMID:37798281; IBA
- CG9062 (uncharacterized protein): enables, TAS (has input Usp12-46) PMID:37798281

GO term: deubiquitinase activator activity
Binds to and increases the activity of a deubiquitinase.
Identifier: GO:0035800
Parent terms: is a peptidase activator activity
